Set: Increased Lung Elastance MP:0011044
Species: Mus musculus
Database: Enrichr library MGI Mammalian Phenotype Level 4 2024
Set type: genes associated with a phenotype
Resource: http://www.informatics.jax.org/

Genes (11):
- Ltn1 (listerin E3 ubiquitin protein ligase 1)
- Ace2 (angiotensin converting enzyme 2)
- Atf2 (activating transcription factor 2)
- Clock (clock circadian regulator)
- Prdm8 (PR domain containing 8)
- Cav1 (caveolin 1, caveolae protein)
- Cela1 (chymotrypsin-like elastase family, member 1)
- Cby1 (chibby family member 1, beta catenin antagonist)
- Ada (adenosine deaminase)
- Ptchd4 (patched domain containing 4)
- Abcg8 (ATP binding cassette subfamily G member 8)
